Organism: Caenorhabditis elegans
Source: Alliance of Genome Resources disease annotations
Evidence codes: IEA electronic annotation

Associated genes (1):
- prx-6 (Peroxisomal ATPase PEX1): implicated via orthology, IEA based on PEX6 (Hsa)

Disease: peroxisome biogenesis disorder 4B
A peroxisomal biogenesis disorder that is characterized by the overlapping phenotypes of neonatal adrenoleukodystrophy and infantile Refsum disease and that has material basis in homozygous or compound heterozygous mutation in the PEX6 gene on chromosome 6p21.1, or overexpression of a heterozygous mutation in PEX6 due to allelic expression imbalance resulting from a polymorphism on the mutant allele in the PEX6 3-prime UTR.
Identifier: DOID:0081433
Synonyms: PBD4B; SCABD1; spinocerebellar ataxia with blindness and deafness 1
Parent terms: is a autosomal dominant disease; is a autosomal recessive disease; is a peroxisomal biogenesis disorder
